WAY-627288
Homo sapiens, Probes & Drugs

Targets (6):
- ALDH1A1 (aldehyde dehydrogenase 1 family member A1): biochemical pActivity 4.55
- FBXO3 (F-box protein 3): biochemical pActivity 4.82
- AMPC: biochemical pActivity 6.15
- MAPK1 (mitogen-activated protein kinase 1): biochemical pActivity 5.5
- KDM4E (lysine demethylase 4E): biochemical pActivity 4.4
- RORC (RAR related orphan receptor C): biochemical pActivity 5.78
